Disease: hereditary spastic paraplegia 54
Species: Homo sapiens
Database: GenCC gene-disease validity submissions
Identifier: MONDO:0014018

Genes (1):
- DDHD2 (DDHD domain containing 2): strong (autosomal recessive, Labcorp Genetics (formerly Invitae)) PMID:23176823 PMID:23486545; supportive (autosomal recessive, Orphanet) PMID:23176823; definitive (autosomal recessive, G2P) PMID:23176823; strong (autosomal recessive, PanelApp Australia) PMID:23176823 PMID:23486545
